# PQR(WBbt:0004096)

Organism: Caenorhabditis elegans
Source: WormEnrichr library Anatomic Associations WormBase 2018
Set type: genes associated with an anatomical structure

Genes (51):
ace-3, ani-1, arl-13, ceh-13, che-2, cor-1, cst-1, cst-2, daf-25, daf-28, dkf-2, dop-4, dyf-11, dyf-2, eat-4, egl-13, egl-2, egl-4, eol-1, flp-10, flp-3, gcy-25, gcy-32, gcy-33, glb-5,
gpa-8, hlh-29, lin-14, lin-17, lin-32, lin-4, mab-21, mab-7, mapk-15, mnm-2, ncx-5, nekl-1, nphp-2, npr-1, npr-17, npr-4, pdf-1, pdf-2, pdfr-1, pdl-1, sng-1, tax-2, tba-9, tbb-4, tmc-1,
toe-2
